cold acclimation (GO:0009631)
Mus musculus, miEAA, GO Annotations indirect mature

microRNAs (9):
- mmu-miR-101b-3p
- mmu-miR-144-3p
- mmu-miR-17-5p
- mmu-miR-291b-3p
- mmu-miR-340-5p
- mmu-miR-350-3p
- mmu-miR-451a
- mmu-miR-669f-3p
- mmu-miR-875-5p
